Organism: Homo sapiens
Source: Enrichr library GeDiPNet 2023
Set type: genes associated with a disease
Resource: http://gedipnet.bicnirrh.res.in/

Genes (149):
- RNF113A (ring finger protein 113A)
- BBS7 (Bardet-Biedl syndrome 7)
- MFRP (membrane frizzled-related protein)
- PLLP (plasmolipin)
- PRPF8 (pre-mRNA processing factor 8)
- CLRN1-AS1 (CLRN1 antisense RNA 1)
- CNGB1 (cyclic nucleotide gated channel subunit beta 1)
- NPHP3 (nephrocystin 3)
- ACO2 (aconitase 2)
- HGSNAT (heparan-alpha-glucosaminide N-acetyltransferase)
- CEP120 (centrosomal protein 120)
- CEP41 (centrosomal protein 41)
- IFT122 (intraflagellar transport 122)
- PRPH2 (peripherin 2)
- CNGB3 (cyclic nucleotide gated channel subunit beta 3)
- EYS (EGF-like photoreceptor maintenance factor)
- SLC19A2 (solute carrier family 19 member 2)
- CLRN1 (clarin 1)
- CHM (CHM Rab escort protein)
- BBS2 (Bardet-Biedl syndrome 2)
- KIAA0586 (KIAA0586)
- C1QTNF5 (C1q and TNF related 5)
- EFEMP1 (EGF-like fibulin extracellular matrix protein 1)
- POMK (protein O-mannose kinase)
- MKS1 (MKS transition zone complex subunit 1)
- PRPS1 (phosphoribosyl pyrophosphate synthetase 1)
- TOPORS (TOP1 binding arginine/serine rich protein, E3 ubiquitin ligase)
- POMT2 (protein O-mannosyltransferase 2)
- PCARE (photoreceptor cilium actin regulator)
- WDR19 (WD repeat domain 19)
- CRX (cone-rod homeobox)
- LRRCC1 (leucine rich repeat and coiled-coil centrosomal protein 1)
- NMNAT1 (nicotinamide nucleotide adenylyltransferase 1)
- MERTK (MER proto-oncogene, tyrosine kinase)
- PHF3 (PHD finger protein 3)
- DAG1 (dystroglycan 1)
- CNGA3 (cyclic nucleotide gated channel subunit alpha 3)
- SIX6 (SIX homeobox 6)
- COL4A1 (collagen type IV alpha 1 chain)
- PEX6 (peroxisomal biogenesis factor 6)
- FAM161A (FAM161 centrosomal protein A)
- SPATA7 (spermatogenesis associated 7)
- GUCY2D (guanylate cyclase 2D, retinal)
- IMPG2 (interphotoreceptor matrix proteoglycan 2)
- RGR (retinal G protein coupled receptor)
- USH2A (usherin)
- FKRP (fukutin related protein)
- NR2E3 (nuclear receptor subfamily 2 group E member 3)
- LRP2 (LDL receptor related protein 2)
- RPGRIP1L (RPGRIP1 like)
- TMEM237 (transmembrane protein 237)
- AHI1 (Abelson helper integration site 1)
- PRPF31 (pre-mRNA processing factor 31)
- FKTN (fukutin)
- RPE65 (retinoid isomerohydrolase RPE65)
- ZNF423 (zinc finger protein 423)
- CNGA1 (cyclic nucleotide gated channel subunit alpha 1)
- CDHR1 (cadherin related family member 1)
- ARL2BP (ARF like GTPase 2 binding protein)
- IQCB1 (IQ motif containing B1)
- ADGRV1 (adhesion G protein-coupled receptor V1)
- MYO7A (myosin VIIA)
- BBS12 (Bardet-Biedl syndrome 12)
- BBS1 (Bardet-Biedl syndrome 1)
- INPP5E (inositol polyphosphate-5-phosphatase E)
- OTX2 (orthodenticle homeobox 2)
- ANK1 (ankyrin 1)
- RP1 (RP1 axonemal microtubule associated)
- LARGE1 (LARGE xylosyl- and glucuronyltransferase 1)
- CABP4 (calcium binding protein 4)
- GRN (granulin precursor)
- DRAM2 (DNA damage regulated autophagy modulator 2)
- RP2 (RP2 activator of ARL3 GTPase)
- TMEM138 (transmembrane protein 138)
- TTLL5 (tubulin tyrosine ligase like 5)
- LAMA1 (laminin subunit alpha 1)
- RBP3 (retinol binding protein 3)
- KCNV2 (potassium voltage-gated channel modifier subfamily V member 2)
- PEX26 (peroxisomal biogenesis factor 26)
- CFAP410 (cilia and flagella associated protein 410)
- BEST1 (bestrophin 1)
- POMT1 (protein O-mannosyltransferase 1)
- GUCA1A (guanylate cyclase activator 1A)
- IFT54 (intraflagellar transport 54)
- CCDC28B (coiled-coil domain containing 28B)
- CSPP1 (centrosome and spindle pole associated protein 1)
- BBS10 (Bardet-Biedl syndrome 10)
- ALMS1 (ALMS1 centrosome and basal body associated protein)
- CDH23 (cadherin related 23)
- VPS13B (vacuolar protein sorting 13 homolog B)
- TMEM216 (transmembrane protein 216)
- RS1 (retinoschisin 1)
- POMGNT2 (protein O-linked mannose N-acetylglucosaminyltransferase 2 (beta 1,4-))
- CC2D2A (coiled-coil and C2 domain containing 2A)
- NDUFB11 (NADH:ubiquinone oxidoreductase subunit B11)
- RNU4ATAC (RNA, U4atac small nuclear)
- RPGRIP1 (RPGR interacting protein 1)
- B4GAT1 (beta-1,4-glucuronyltransferase 1)
- POMGNT1 (protein O-linked mannose N-acetylglucosaminyltransferase 1 (beta 1,2-))
- POC1B (POC1 centriolar protein B)
- HCCS (holocytochrome c synthase)
- CEP290 (centrosomal protein 290)
- SLC19A1 (solute carrier family 19 member 1)
- BMP4 (bone morphogenetic protein 4)
- RLBP1 (retinaldehyde binding protein 1)
- KIF11 (kinesin family member 11)
- LRAT (lecithin retinol acyltransferase)
- PROM1 (prominin 1)
- RXYLT1 (ribitol xylosyltransferase 1)
- CEP164 (centrosomal protein 164)
- PGAP1 (post-GPI attachment to proteins inositol deacylase 1)
- RCBTB1 (RCC1 and BTB domain containing protein 1)
- RDH12 (retinol dehydrogenase 12)
- PDE6B (phosphodiesterase 6B)
- PEX10 (peroxisomal biogenesis factor 10)
- PEX16 (peroxisomal biogenesis factor 16)
- SGSH (N-sulfoglucosamine sulfohydrolase)
- PNPLA6 (patatin like domain 6, lysophospholipase)
- COL18A1 (collagen type XVIII alpha 1 chain)
- ARL13B (ARF like GTPase 13B)
- SDCCAG8 (SHH signaling and ciliogenesis regulator SDCCAG8)
- ITM2B (integral membrane protein 2B)
- RBP4 (retinol binding protein 4)
- HACE1 (HECT domain and ankyrin repeat containing E3 ubiquitin protein ligase 1)
- PGK1 (phosphoglycerate kinase 1)
- TMEM231 (transmembrane protein 231)
- FUT5 (fucosyltransferase 5)
- CACNA1F (calcium voltage-gated channel subunit alpha1 F)
- ABCA4 (ATP binding cassette subfamily A member 4)
- LCA5 (lebercilin LCA5)
- TUB (TUB bipartite transcription factor)
- TUBGCP6 (tubulin gamma complex component 6)
- NPHP4 (nephrocystin 4)
- ABHD12 (abhydrolase domain containing 12, lysophospholipase)
- ZDHHC24 (zDHHC palmitoyltransferase 24)
- B3GALNT2 (beta-1,3-N-acetylgalactosaminyltransferase 2)
- PODNL1 (podocan like 1)
- ZFYVE26 (zinc finger FYVE-type containing 26)
- NIPAL1 (NIPA like domain containing 1)
- CDKL5 (cyclin dependent kinase like 5)
- ALPK1 (alpha kinase 1)
- CRPPA (CDP-L-ribitol pyrophosphorylase A)
- CERKL (CERK like autophagy regulator)
- RPGR (retinitis pigmentosa GTPase regulator)
- INVS (inversin)
- COX7B (cytochrome c oxidase subunit 7B)
- RDH11 (retinol dehydrogenase 11)
- NPHP1 (nephrocystin 1)
- CRB1 (crumbs cell polarity complex component 1)

Set: Retinal Dystrophy
